KDM5B (lysine demethylase 5B)
Homo sapiens, ChIP-Atlas target genes

Method: ChIP-seq peaks within 1 kb of the transcription start site, averaged over public experiments; at most 1,000 genes are listed

Genes ranked by mean peak score (1000):
COX19, KMT2A, VAMP4, RBSN, EXOC2, SNRPB2, MRPS23, TAF3, DYNC2I1, BRD3OS, UBE2O, AANAT, PALB2, DCTN5, CFAP54, RTF2, ACAP2, SURF6, LRP12, HEXD, BBS1, FAM227B, DTWD1, CCDC59, TMEM167B,
ZC3H3, LACTB, WIZ, PET117, KAT14, DMWD, WDR54, C2orf81, DYNC2H1, SMKR1, KDM8, RFX1, MRPS15, ZNF497, MLST8, HEATR5A, PTPN1, CYB561, FAN1, ARL4A, ZBBX, CFAP144, CSTF1, AURKA, CPPED1,
VPS13D, YARS1, S100PBP, CFAP43, PTCD1, CPSF4, FBXL13, ARMC10, DAGLA, ACOX3, TBC1D14, SNX18, CEP112, KLHDC10, VPS28, POFUT2, ABI2, DPH1, NPHP1, TTC23L, RASAL2, WDR35, EIF2B3, SPG21, PTPN13,
FAM120B, CCDC83, NEK10, PSMD6, SEMA4B, DCLRE1B, AP4B1, C1orf159, HSDL1, DNAAF1, PKIG, DNAAF11, RFC5, RAB11FIP2, DYNLRB2, RHPN1, FOXJ1, PSMD3, VPS72, TSNAXIP1, RANBP10, RSRC1, MARCHF8, HIPK1, RNF141,
PIGQ, U2SURP, AMBRA1, IQCH, AAGAB, RAF1, SF3A1, CCDC157, RIF1, SREK1, CCDC57, NUCB2, TRAPPC2L, GALNS, B9D1, ARFGAP1, TPK1, SIK3, DCP1B, SDCBP2, RSPH1, GRM4, AHI1, SIK1B, SIK1,
MARCHF10, ANGEL1, ERCC1, ATOSA, BCAS4, SOS1, POLD3, TNPO1, JUND, TECPR2, CINP, MSMO1, DYNC2LI1, PHTF1, PPP1R16A, FOXN2, MORN2, DHX57, CHURC1-FNTB, CHURC1, PRDM4, CCDC34, PSMA1, POMT1, PPAN-P2RY11,
PPAN, CFAP263, PREPL, CAMKMT, IQCE, CFAP276, PRR7, RFX2, IFT54, TAOK3, PDE4A, TBC1D19, GEMIN8, IFT56, C7orf57, TSEN2, SNX12, CFAP58, SPATA13, DPY19L1, KRAS, CHLSN, CSTPP1, STK11IP, USP54,
APTX, RHBDD2, ZNF76, AP1S1, DYRK3, C16orf46, ENTPD5, BBOF1, CFAP221, IGSF11, TMX4, RFC2, RALB, TTLL1, LOC112694756, OTUB1, DNAJA1, RNF32, CSNK1G2, YWHAE, PFDN4, TOR2A, STK32C, LRRC27, SH3BGR,
LCA5L, YJU2B, NAA20, MAPRE3, WFDC3, DNTTIP1, CFAP69, ELAPOR1, P4HTM, TMEM9, EIF2D, SAXO2, EFL1, FANK1, PDCD5, LMBRD1, ZNF446, NDUFS3, KBTBD4, PARD6B, MAP4K5, ATL1, LPIN3, JMJD8, NUDT2,
KIF24, CHD4, COX16, SSBP2, PES1, TBXAS1, HIPK2, LRRC73, EFHC1, TOR3A, MKS1, IPO4, ARFGEF2, SNRPF, INO80, SIKE1, FBXW7, ERICH6, KIAA0232, THAP10, LRRC49, TUBD1, RPS6KB1, YWHAZ, CEP41,
CHCHD3, ORAI2, CYC1, TBC1D32, ZNF217, RWDD1, SPATA33, HDGF, MOK, CHN1, CRBN, NET1, LSM5, DNAH7, MORN3, NAP1L1, CARS1, PRKAR1B, POC1B-GALNT4, TRIM36, HEATR6, SPACA9, AK8, USP30, APPBP2,
TXNDC17, KIAA0753, TMEM67, ELMOD2, BSCL2, ARL6, EFCAB12, MYG1, ANKEF1, MLF1, RUNDC1, PTGES3L-AARSD1, PTGES3L, STX16, GTF2IRD2B, NDUFA5, TMEM231, COMTD1, DYNC2I2, FAM47E, PCOTH, MIPEP, RNF187, PEX14, MRPL21,
IGHMBP2, ARF3, CYP20A1, POLL, DPCD, ETFRF1, DNAI7, E4F1, TIGD4, ARFIP1, TRIM37, RTEL1, NRSN2, ATP1A1, TENT5C, QTRT2, CCDC191, SPICE1, OVCA2, RBM48, PEX1, RSPH14, SLF1, KIAA0825, NCOA3,
FAM47E-STBD1, FHAD1, MZF1, PPM1E, HSPH1, MORN4, KLHL18, KIF9, UBE4B, PLA2G15, PACRGL, PRKAR1A, MIER1, MRPS2, PIERCE1, SDE2, ANKRD6, GPR137, BAD, DNAI4, CCDC175, TSEN15, POLR3F, DZANK1, FAM204A,
TBC1D16, CCDC40, FAM161A, MCAT, WDR38, PLCB1, STK35, OSCP1, C2CD5, FSD1L, CEP135, ARMC9, LEKR1, RABL2A, IFT22, RUFY1, ARMC3, ENDOV, TEX14, RAD51C, GTF2H2C, ADISSP, CLBA1, PNMA1, ZFP36L2,
SAMD4B, KCTD14, TULP3, TP53BP1, GTF2H2C_2, PRKAR2B, CHD1L, SLC25A3, ALMS1, PPM1D, PDE4DIP, PLXNB1, TAF6, CNPY4, FBXW9, TRDMT1, IQCC, DENND2C, CEMIP, ATG16L1, NDUFC2-KCTD14, NDUFC2, TTC36, TMEM25, TSPAN3,
GRHL2, GTF2H2, LOC101928764, DUSP18, SPCS1, GLT8D1, SQLE, CRNKL1, CFAP61, NAT14, BCL2L1, CACNG4, C8orf33, DYNLL1, PRR29, ICA1L, DCAF5, MOCS3, DPM1, METTL15, KIF18A, CHERP, DYNLT2B, FBXW5, C8G,
ZER1, DMXL2, CCDC102A, NCOA5, CCDC30, SFI1, MORC2, PHOSPHO2, CFAP210, EPHA4, HSP90B1, PUS10, PEX13, TRIM33, PPP5C, TADA2B, CFAP184, CLTB, ATP5F1E, IFT70A, TCTN3, PHC1, EFCAB6, NACC1, GTF2IRD2,
FSIP1, L3HYPDH, JKAMP, RPRM, RPN1, TEX2, TMBIM4, NEK11, ASTE1, RGPD8, RGPD5, KATNIP, GTF3C1, RGPD6, TFIP11, EHD1, VPS53, CFAP92, SNRPE, CYSTM1, SPATA7, POU2F2, DHX8, EPN1, TIMM22,
RPL22, ERF, PRRT3, LRPAP1, SCNN1G, KNOP1, LYRM4, FARS2, ING1, GLRX5, SRGAP1, CALB2, COMMD2, CPSF1, ZNF24, LIAT1, UBXN2B, IKZF4, TCTN2, SLC22A15, KIF3B, BRIP1, STXBP4, COX11, RBBP8NL,
PIN1, CFAP91, SPATA4, NOTCH2NLC, SEC13, TRIT1, TASP1, FER, LRRC56, ZNRF1, DYRK1A, RAD54L, NDUFAB1, ROPN1L, STX18, GABARAPL2, WDR73, TNRC6A, MC5R, IGSF9, SPAG1, DPY19L4, PDS5B, HSPE1-MOB4, HSPE1,
HSPD1, VANGL1, SLC25A24, HM13, CFAP251, ID1, IFT81, ORAI3, NME9, TACO1, CTU1, DNAJC1, PAK4, MNS1, MARK3, WDR93, PEX11A, SPATA20, FAM217B, SUMF1, MGAT5B, RNF139, ZNF843, LINS1, ASB7,
CSDE1, TTLL6, AZIN2, TOP1, IFT57, MINDY4, CDC14A, TXNL1, RERG, TRUB2, COQ4, CPLANE2, FKBPL, NOTCH2NLA, MND1, PIKFYVE, PSMG4, NDUFAF6, CCDC13, OAZ3, MRPL9, RASEF, GRIK4, POLI, ELP1,
ABITRAM, FBXO7, MTRNR2L2, SEC61A2, PGD, SIK2, BBS5, BDP1, AP4E1, BRAF, KIAA0319, MCM7, AP4M1, SLX9, VTA1, NMBR, RUFY2, ATXN7, PUM1, MAFA, FANCI, FAM110A, SLC12A9, TDRD7, PPARD,
CELF6, CCS, CCDC87, PCNX4, PMPCB, USP32, YWHAQ, DNAJC25-GNG10, DNAJC25, NOTCH2, SMPD2, PPIL6, IFT70B, ZNF185, BFSP1, COPS7B, INTS8, WHRN, NFATC2, EPC1, KATNAL1, DNER, PPP1R3D, ANKRD42, CALR3,
C19orf44, DHX9, NAA40, RABL2B, SSX2IP, C12orf75, URB2, TAF5L, TCTN1, PLCH1, NQO1, DNAJC10, PSMC3IP, MRPL38, WDHD1, SOCS4, ZFYVE28, CFAP99, DHX30, GFPT2, ZFP64, DRD1, STAM2, TCAF2, DRC4,
JRK, KIF23, TMEM41A, GTF3C4, DDX31, FAM86B1, MATCAP2, GPHN, TSR2, PRMT6, EIF2S2, DUSP13B, ATAD2, EMC3, TOP3B, MRPL10, LRRC46, OXNAD1, DPH3, CABCOCO1, DNAAF3, FAM151B, TLCD1, SLC25A14, THOC7,
CPD, EBNA1BP2, CFAP57, DNAH2, CCDC71L, ZNF768, MTRNR2L8, TEX264, B4GALT7, DUSP3, SYS1, MED13, SLC60A2, PPM1G, AGPAT5, SFXN2, ARL3, WDR47, NUF2, UVRAG, PNKD, AGK, POMT2, GSTZ1, SKIC2,
NELFE, PROSER3, ZNF324, POLD2, DSTN, MTX1, CNNM2, MKRN2, AHCYL1, NUDT4B, DCAF10, FZD6, ZNF84, GINS3, STK16, GLB1L, SPEF2, VWA3B, RALGAPA1, GNE, KIF3A, MRPL39, NUDT4, OXTR, TSR3,
GNPTG, ZNF664-RFLNA, ZNF664, CCDC92, GLB1L2, FZR1, FAM86B2, ERI3, SPATA2, CFAP36, ASNS, SLC25A27, CYP39A1, RNFT1, MLEC, ARMC2, CDC37, CCDC124, PEX3, ADAT2, LSM11, IFT38, PIP4P2, OTUD7B, DCTN6,
HNRNPH1, DNAAF8, ANKS3, RUVBL1, KAT6A, BRMS1, CCNL1, SMG8, SCRN2, PEX16, THNSL1, PTPN4, SYT5, CFAP410, FASN, CNOT8, MTERF1, GPHRB, NUMA1, LRTOMT, POMZP3, CALM2, COL1A1, CCDC74A, CACUL1,
RER1, MORN1, GTF3C3, TM9SF1, NOG, NOTCH2NLB, ZNF398, SMG7, ARL2BP, PLEKHM3, THOC3, RNF7, MUL1, UPK2, GDPGP1, CIB1, DYRK1B, TMEM53, ARMH1, AGTRAP, PIGX, CEP19, UBXN11, WDR90, SF3B5,
LRGUK, SERP1, EIF2A, GBE1, KIF14, XXYLT1, DCP1A, NTNG1, SULF2, VAPB, SHQ1, GATB, ZNF324B, TRIP4, TTC21A, GORASP1, EPB41L4B, NSG2, MRPS31, EML1, DDX3X, ZNF862, RIC8B, GLRX3, CEP164,
USP6NL, DHX40, CCT8, COG7, CYP24A1, STX2, MAN1A2, HMGN2, STK17A, XRN2, OXR1, LZTFL1, TRAPPC3, KLF4, MRPS35, FABP6, TTLL4, DRC9, ZNF594, CLTC, MPC2, DCAF6, CNDP2, CFAP298-TCP10L, CFAP298,
MVK, PPP1R21, PARL, RAD23B, ARRDC2, WDR45B, TMEM17, VMA12, POLDIP2, GPHRA, SPATA24, BBS9, STK10, SRFBP1, IFT172, AHCY, XPR1, PPP1R42, IFT74, ASB6, NBN, MED23, KCTD3, ANKRD39, DNAH6,
TAP2, KLF2, TSN, SERTAD3, ZMAT2, WDR27, C6orf120, TOMM22, YBEY, MCM3AP, NAA35, MEAK7, RFX3, DTWD2, RAB28, GRIN2A, AGO2, GABPB1, CIBAR1, PARP1, DOP1A, HSPA12A, TCF7L2, MISO1, TRIQK,
DIP2B, CDKL1, FANCD2, ZC3H10, TIMM21, FBXO15, TBCEL-TECTA, TBCEL, SGPL1, PHC2, HMGCR, APOB, ZNF287, SLC44A2, ZNF23, LRRC37A3, CATSPERG, CACYBP, ARL8B, SCAF11, CTNNB1, NUP214, ADGB, CABIN1, ZNF165,
FMNL3, RANBP2, TRIAP1, ZSCAN22, AP1M1, TEX9, THTPA, HMG20B, NBPF1, TSLIG3C, TBC1D31, RAD51D, RAB3IP, LMLN, GDPD1, ACSF3, ABT1, SAR1B, POLE3, C9orf43, FRA10AC1, SPATA6, TM7SF3, TRIM39, PHAX,
CDK9, STAG1, UQCC6, PDZD9, FASTKD2, RAD54L2, PPP2R1A, METTL9, AOPEP, SIX2, DEF6, KCNH1, SDK1, PIK3CD, VIRMA, TPST1, REV3L, ANKRD36, EFHD1, PITPNM1, AP3M2, GARS1, SLC24A1, INTS14, PFKFB3,
IL18R1, XPC, LSM3, MAPK1IP1L, RAE1, GPN1, CCDC121, CDC25B, ITSN1, METTL2A, FAAP20, MTMR2, MIB2, GATAD1, ENO4, EPHB3, CIPC, CTXN1, CA2, LRWD1, ALKBH4, SPNS1, CFAP418, PABPC1, OPA1
